NBDY (Homo sapiens): relations recorded in curated interaction databases

NBDY interacts with ADSS1 (BioGRID) [PMID 35831314]; ASNS (IntAct) [PMID 27918561]; DCP1A (IntAct) [PMID 27918561]; DCP1B (IntAct) [PMID 27918561]; DCP2 (IntAct) [PMID 27918561]; DDX6 (IntAct) [PMID 27918561]; EDC3 (IntAct) [PMID 27918561]; EDC4 (IntAct) [PMID 27918561]; FAM185A (BioGRID) [PMID 35831314]; HSPA5 (IntAct) [PMID 27918561]; HSPA9 (IntAct) [PMID 27918561]; LSM1 (IntAct) [PMID 27918561]; LSM2 (IntAct) [PMID 27918561]; LSM3 (IntAct) [PMID 27918561]; LSM4 (IntAct) [PMID 27918561]; LSM7 (IntAct) [PMID 27918561]; PATL1 (IntAct) [PMID 27918561]; PCBP4 (BioGRID) [PMID 35831314]; SEMA7A (BioGRID) [PMID 35831314]; SORBS3 (BioGRID) [PMID 35831314]; VIM (IntAct) [PMID 27918561].